Set: atg4b
Organism: Homo sapiens
Source: Harmonizome dataset GeneRIF Biological Term Annotations
Set type: biological term
Association: gene-biological term associations from literature-supported statements describing functions of genes
Measurement: association by literature curation
autophagy related 4B, cysteine peptidase. Autophagy is the process by which endogenous proteins and damaged organelles are destroyed intracellularly. Autophagy is postulated to be essential for cell homeostasis and cell remodeling during differentiation, metamorphosis, non-apoptotic cell death, and aging. Reduced levels of autophagy have been described in some malignant tumors, and a role for autophagy in controlling the unregulated cell growth linked to cancer has been proposed. This gene encodes a member of the autophagin protein family. The encoded protein is also designated as a member of the C-54 family of cysteine proteases. Alternate transcriptional splice variants, encoding different isoforms, have been characterized. [provided by RefSeq, Jul 2008] (NCBI Entrez Gene Database, 23192)

Genes (7):
ATG4A, ATG4B, ATG4D, ATG7, GABARAPL2, MAP1LC3A, SQSTM1
